Gene list: TG(20:3(5Z,8Z,11Z)/18:3(6Z,9Z,12Z)/18:4(6Z,9Z,12Z,15Z))
Species: Homo sapiens
Database: Harmonizome dataset HMDB Metabolites of Enzymes
Link: http://www.hmdb.ca/metabolites/HMDB51169
Set type: metabolite
Association: protein-metabolite associations by manual literature curation
Measurement: association by literature curation

Genes (34):
- PNPLA3 (patatin like domain 3, 1-acylglycerol-3-phosphate O-acyltransferase)
- APOB (apolipoprotein B)
- CEL (carboxyl ester lipase)
- LPL (lipoprotein lipase)
- P4HB (prolyl 4-hydroxylase subunit beta)
- PNPLA4 (patatin like domain 4, phospholipase and triacylglycerol lipase)
- APOA1 (apolipoprotein A1)
- MTTP (microsomal triglyceride transfer protein)
- LIPG (lipase G, endothelial type)
- PNLIP (pancreatic lipase)
- PNLIPRP1 (pancreatic lipase related protein 1)
- LIPA (lipase A, lysosomal acid type)
- DGAT1 (diacylglycerol O-acyltransferase 1)
- CPT2 (carnitine palmitoyltransferase 2)
- APOA4 (apolipoprotein A4)
- APOA5 (apolipoprotein A5)
- MOGAT3 (monoacylglycerol O-acyltransferase 3)
- PLB1 (phospholipase B1)
- MGLL (monoglyceride lipase)
- CD36 (CD36 molecule (CD36 blood group))
- DGAT2 (diacylglycerol O-acyltransferase 2)
- MOGAT1 (monoacylglycerol O-acyltransferase 1)
- CES1 (carboxylesterase 1)
- APOE (apolipoprotein E)
- APOC3 (apolipoprotein C3)
- LIPE (lipase E, hormone sensitive type)
- MOGAT2 (monoacylglycerol O-acyltransferase 2)
- LIPF (lipase F, gastric type)
- PNLIPRP2 (pancreatic lipase related protein 2 (gene/pseudogene))
- CPT1B (carnitine palmitoyltransferase 1B)
- CPT1A (carnitine palmitoyltransferase 1A)
- SLC27A1 (solute carrier family 27 member 1)
- CETP (cholesteryl ester transfer protein)
- LIPC (lipase C, hepatic type)
